Perikaryon
Homo sapiens, Harmonizome dataset COMPARTMENTS Curated Protein Localization Evidence Scores 2025

The portion of the cell soma (cell body) that excludes the nucleus. (Gene Ontology, GO_0043204)

Link: http://amigo.geneontology.org/amigo/term/GO:0043204
Set type: cellular component
Association: protein-cellular component associations by integrating evidence from manual literature curation
Measurement: association by literature curation

Genes (39):
- KCNE3 (potassium voltage-gated channel subfamily E regulatory subunit 3)
- TMEM100 (transmembrane protein 100)
- SMN2 (survival of motor neuron 2, centromeric)
- CTNND2 (catenin delta 2)
- AZIN2 (antizyme inhibitor 2)
- SMN1 (survival of motor neuron 1, telomeric)
- NDN (necdin, MAGE family member)
- LRRK2 (leucine rich repeat kinase 2)
- FMR1 (fragile X messenger ribonucleoprotein 1)
- ZPR1 (ZPR1 zinc finger)
- SIRT2 (sirtuin 2)
- NSMF (NMDA receptor synaptonuclear signaling and neuronal migration factor)
- SEPTIN14 (septin 14)
- KCNB1 (potassium voltage-gated channel subfamily B member 1)
- CNTNAP2 (contactin associated protein 2)
- DIP2B (DIP2 acetate--CoA ligase B (putative))
- NEURL1 (neuralized E3 ubiquitin protein ligase 1)
- GIGYF2 (GRB10 interacting GYF protein 2)
- SHTN1 (shootin 1)
- KCNA2 (potassium voltage-gated channel subfamily A member 2)
- ATOH7 (atonal bHLH transcription factor 7)
- KCNA1 (potassium voltage-gated channel subfamily A member 1)
- CRHBP (corticotropin releasing hormone binding protein)
- SYAP1 (synapse associated protein 1)
- HDAC6 (histone deacetylase 6)
- FYCO1 (FYVE and coiled-coil domain autophagy adaptor 1)
- KCNC2 (potassium voltage-gated channel subfamily C member 2)
- RTN4RL2 (reticulon 4 receptor like 2)
- DHX36 (DEAH-box helicase 36)
- SEPTIN4 (septin 4)
- GRIK3 (glutamate ionotropic receptor kainate type subunit 3)
- MCRS1 (microspherule protein 1)
- CCR2 (C-C motif chemokine receptor 2)
- NPFF (neuropeptide FF-amide peptide precursor)
- TH (tyrosine hydroxylase)
- SLC1A1 (solute carrier family 1 member 1)
- SLC5A7 (solute carrier family 5 member 7)
- ADCYAP1 (adenylate cyclase activating polypeptide 1)
- GHRH (growth hormone releasing hormone)
